# O-methyltransferase activity

Organism: Candida dubliniensis CD36
Source: Gene Ontology annotations
Aspect: molecular function
Evidence codes: IEA electronic annotation

Catalysis of the transfer of a methyl group to the oxygen atom of an acceptor molecule.

Genes annotated directly (1):
- CMT1 (uncharacterized protein): enables, IEA

Further genes annotated to more specific terms (1):
CD36_61240

Identifier: GO:0008171
Parent terms: is a methyltransferase activity
Child terms with annotated genes: carboxyl-O-methyltransferase activity (1)
